congenital nongoitrous hypothyroidism 5
Caenorhabditis elegans, Alliance of Genome Resources disease annotations

A congenital hypothyroidism that has material basis in heterozygous mutation in the NKX2-5 gene on chromosome 5q35.

Identifier: DOID:0070125
Synonyms: CHNG5
Parent terms: is a autosomal dominant disease; is a Congenital Nongoitrous Hypothyroidism
Evidence codes: IEA electronic annotation

Associated genes (1):
- ceh-28 (Homeobox protein ceh-28): implicated via orthology, IEA based on NKX2-5 (Hsa)
